# cellular response to oxidative stress (GO:0034599)

Organism: Drosophila melanogaster
Source: FlyEnrichr library GO Biological Process GeneRIF Predicted zscore
Set type: genes predicted for the term from their co-expression with genes already linked to it

Genes (67):
- Cow (Carrier of Wingless)
- siz (schizo)
- nSyb (neuronal Synaptobrevin)
- Cadps (Calcium-dependent secretion activator)
- Pde6 (Phosphodiesterase 6)
- Amph (Amphiphysin)
- pHCl-1 (pH-sensitive chloride channel 1)
- CASK (CASK)
- inaE (inactivation no afterpotential E)
- List (Lithium-inducible SLC6 transporter)
- eas (easily shocked)
- mGluR (metabotropic Glutamate Receptor)
- gzl (godzilla E3 ubiquitin protein ligase)
- LpR2 (Lipophorin receptor 2)
- Syt4 (Synaptotagmin 4)
- syd (sunday driver)
- AkhR (Adipokinetic hormone receptor)
- nwk (nervous wreck)
- DopEcR (Dopamine/Ecdysteroid receptor)
- Cds (CDP-diacylglycerol synthase)
- Alk (Anaplastic lymphoma kinase)
- Mhcl (Myosin heavy chain-like)
- qvr (quiver)
- Mctp (Multiple C2 domain and transmembrane region protein)
- Nrx-1 (Neurexin 1)
- LpR1 (Lipophorin receptor 1)
- unc-13 (unc-13)
- comt (comatose)
- unc79 (uncoordinated 79)
- Lar (Leukocyte-antigen-related-like)
- unc-104 (uncoordinated-104)
- Khc-73 (Kinesin heavy chain 73)
- EndoA (Endophilin A)
- Pur-alpha (Purine-rich binding protein-alpha)
- Dab (Disabled)
- Plc21C (Phospholipase C at 21C)
- CG3632 (uncharacterized protein)
- sky (skywalker)
- Ae2 (Anion exchanger 2)
- Actbeta (Activin-beta)
- Syt1 (Synaptotagmin 1)
- unc80 (uncoordinated 80)
- pan (pangolin)
- Rab3 (Rab3)
- Rim2 (Replication in mitochondria 2)
- Nf1 (Neurofibromin 1)
- anchor (anchor)
- Indy (I'm not dead yet)
- Snap25 (Synaptosomal-associated protein 25kDa)
- lap (like-AP180)
- Ace (Acetylcholine esterase)
- csw (corkscrew)
- tau (tau)
- Acsl (Acyl-CoA synthetase long-chain)
- Hs3st-A (Heparan sulfate 3-O sulfotransferase-A)
- CaMKII (Calcium/calmodulin-dependent protein kinase II)
- fwe (flower)
- Shal (Shaker cognate l)
- stmA (stambha A)
- cpx (complexin)
- Nep3 (Neprilysin 3)
- shi (shibire)
- Dif (Dorsal-related immunity factor)
- Syn (Synapsin)
- Rbp (RIM-binding protein)
- Wdr62 (WD repeat domain 62)
- Fife (fife)
